cytomegalovirus
Homo sapiens, Harmonizome dataset GeneRIF Biological Term Annotations

Set type: biological term
Association: gene-biological term associations from literature-supported statements describing functions of genes
Measurement: association by literature curation

Genes (205):
ABCC1, ABL2, ACACA, ACTB, ALOX5, ANAPC4, ANAPC5, APOE, ARG2, ATM, ATP6V0C, ATRX, AURKA, B2M, B3GAT1, BAX, BCL2, BCLAF1, BST2, CAMKK2, CASP1, CASP3, CCL2, CCL5, CCL8,
CCNA2, CCNE1, CCNT1, CCR7, CD14, CD1D, CD209, CD28, CD38, CD4, CD83, CDH1, CDK1, CDK2, CDKN1A, CIITA, CREB1, CRP, CSF2, CSNK2B, CTLA4, CX3CL1, CX3CR1, CXCL10, CXCL8,
CXCR4, CYP4F2, DAXX, DDX39B, EGF, EGFR, EHMT2, EIF1AX, EIF2AK2, EIF2AK3, EIF4G1, ELK1, ELOB, ERF, F2, F2R, F2RL2, F2RL3, FAS, FCN2, FOS, GAD2, GATA2, GFAP, GJA1,
GJB2, GMNN, GZMM, HDAC1, HDAC2, HDAC3, HIF1A, HLA-A, HLA-B, HLA-DRB1, HLA-E, HLA-G, HMGA2, HNRNPK, HOXB4, HOXC4, HOXC6, HRAS, HSPA5, HTRA2, ICAM1, ICOS, IDO1, IFI16, IFNB1,
IFNG, IFNL3, IGFBP2, IL10, IL12B, IL2RA, IL32, IL6, IRF3, ITGAV, ITGB3, ITGB6, JUN, KIR2DL1, KIR2DS5, KLRC1, KLRC2, KLRD1, KLRG1, KLRK1, LGALS9, LILRB1, LRP1, LYN, MAP3K1,
MAVS, MBL2, MCL1, MCM2, MCM3AP, MCM4, MICA, MICB, MIF, MIR17, MIR199A1, MIR20A, MIR92A1, MLXIPL, MMP2, MMP9, MTOR, NECTIN2, NFE2L2, NGF, NOS3, NPLOC4, PDCD1, PDGFRA, PDGFRB,
PLA2G1B, PML, PPARG, PPIA, PRKAA1, PSMD4, PTGS2, PURA, PVR, PXN, RAB6A, RAE1, RAET1G, RB1, RELB, RIGI, RIPK1, RSAD2, SERPINB9, SIRT1, SLC2A4, SMARCB1, SNAPIN, SP100, SREBF1,
SRF, STAT2, STX3, SUMO1, SUPT6H, TAP1, TAP2, TAPBP, TGFB1, THBS1, THBS2, THY1, TLR2, TLR3, TLR4, TLR9, TNF, TNFRSF10A, TNFRSF10B, TNFRSF1A, TNFRSF8, TNFSF13B, TP53, TYMS, UFD1,
ULBP2, VCP, VDR, VIM, XPO1
